Phenotype: long mitotic spindle
Species: Schizosaccharomyces pombe
Database: PomBase single-locus phenotype annotations
Description: A spindle phenotype in which the mitotic spindle is longer than normal.
Identifier: FYPO:0000733
Synonyms: elongated mitotic spindle; increased mitotic spindle length; long bipolar mitotic spindle; long mitotic spindle during vegetative growth; long mitotic spindles; long spindle during mitosis
Parent terms: is a long spindle; is a abnormal bipolar mitotic spindle
Child terms with annotated genes: long mitotic spindle microtubules protruding beyond spindle pole body (7); long mitotic spindle during metaphase (11); long mitotic spindle during anaphase (4); long curved mitotic spindle during anaphase (8); long mitotic kinetochore microtubules with kinetochore at tip of nuclear envelope protrusion (1)

Genes whose perturbation gives this phenotype (12):
- dam1 (DASH complex subunit Dam1): dam1delta (deletion, microscopy) PMID:16079915
- dis3 (3'-5' exoribonuclease subunit Dis3): dis3-54 (amino_acid_mutation, Not assayed or wild type, microscopy) PMID:17380189
- imp1 (importin alpha family nuclear import signal receptor adaptor Imp1): imp1delta (deletion, microscopy) PMID:25963819
- klp2 (kinesin-14 family minus-end directed microtubule motor Klp2): klp2delta (deletion, microscopy) PMID:11694582
- klp5 (kinesin-8 family plus-end directed microtubule motor Klp5): klp5-Q582P (amino_acid_mutation, Not assayed or wild type, microscopy) PMID:31427431; klp5-E575P (amino_acid_mutation, Not assayed or wild type, microscopy) PMID:31427431
- klp6 (kinesin-8 family plus-end directed microtubule motor Klp6): klp6delta (deletion, microscopy) PMID:31427431; klp6-E569P (amino_acid_mutation, Not assayed or wild type, microscopy) PMID:31427431
- klp8 (kinesin-like protein Klp8): klp8+ (wild_type, Overexpression, microscopy) PMID:31276301
- mzt1 (putative mitotic spindle organizing protein Mzt1): mzt1-T27W (amino_acid_mutation, Not assayed or wild type, microscopy) PMID:23885124; mzt1-E10P (amino_acid_mutation, Not assayed or wild type, microscopy) PMID:23885124
- rng2 (IQ motif containing GTPase activating protein): rng2-M1 (amino_acid_mutation, microscopy) PMID:21376595
- sad1 (protein Sad1): sad1.1 (amino_acid_mutation, Not assayed or wild type, microscopy) PMID:7744953; sad1delta (deletion, microscopy) PMID:7744953
- skb15 (p21-activated protein kinase inhibitor Skb15): skb15+ (wild_type, Knockdown, microscopy) PMID:12764130; skb15+ (wild_type, Overexpression, microscopy) PMID:11389855
- wee1 (protein kinase Wee1): wee1+ (wild_type, Overexpression, microscopy) PMID:2186047

Further genes annotated to more specific terms (21):
- alp7 (kinetochore-associated protein Alp7)
- asp1 (inositol hexakisphosphate kinase/inositol pyrophosphate synthase)
- cdc48 (AAA family ATPase CDC48)
- csi2 (protein Csi2)
- cut7 (kinesin-5 family plus-end directed microtubule motor, bimC subfamily Cut7)
- dad2 (DASH complex subunit Dad2)
- dcn1 (neddylation protein Dcn1)
- gtb1 (gamma-tubulin)
- int6 (translation initiation factor)
- mad2 (mitotic spindle checkpoint protein Mad2)
- mal2 (kinetochore protein mal2)
- mal3 (microtubule-binding protein Mal3)
- mis12 (MIS12/MIND complex Mis12)
- mis4 (adherin Mis4)
- mis6 (centromere connector protein mis6)
- moe1 (translation initiation factor eIF3d)
- msd1 (microtubule-anchoring factor Msd1)
- mto1 (gamma tubulin complex linker Mto1)
- pim1 (RCC1 family Ran GEF)
- pkl1 (kinesin-14 family minus-end directed microtubule motor Pkl1)
- sim4 (kinetochore protein sim4)
